GO term: positive regulation of non-canonical Wnt signaling pathway
Species: Mus musculus
Database: Gene Ontology annotations
Description: Any process that activates or increases the frequency, rate or extent of non-canonical Wnt-activated signaling pathway.
Identifier: GO:2000052
Synonyms: positive regulation of beta-catenin-independent Wnt receptor signaling pathway; positive regulation of non-canonical Wnt receptor signaling pathway; positive regulation of non-canonical Wnt receptor signalling pathway; positive regulation of non-canonical Wnt-activated signaling pathway
Parent terms: is a positive regulation of Wnt signaling pathway; is a regulation of non-canonical Wnt signaling pathway
Regulates: positively regulates non-canonical Wnt signaling pathway
Child terms with annotated genes: positive regulation of Wnt signaling pathway, planar cell polarity pathway (8)
Aspect: biological process
Evidence codes: IDA direct assay; IEA electronic annotation; IGI genetic interaction; IMP mutant phenotype; ISO sequence orthology; ISS sequence or structural similarity

Genes annotated directly (9):
- Csnk1d (casein kinase 1, delta): involved in, IGI with Wnt5a, Csnk1e (part of midbrain dopaminergic neuron differentiation) PMID:17244647; IEA
- Csnk1e (casein kinase 1, epsilon): involved in, IGI with Wnt5a, Csnk1d PMID:17244647; IEA
- Lbx2 (ladybird homeobox 2): involved in, ISS
- Nkd1 (naked cuticle 1): involved in, IDA PMID:11274398
- Rspo1 (R-spondin 1): acts upstream of or within, IMP PMID:21991325
- Rspo3 (R-spondin 3): involved in, IMP PMID:26766444; IEA
- Sfrp1 (secreted frizzled-related protein 1): involved in, IEA; ISO
- Wnt5a (WNT family member 5A): involved in, IDA PMID:23569434
- Wnt5b (WNT family member 5B): involved in, ISS

Further genes annotated to more specific terms (7):
Gpc3, Abl1, Ankrd6, Abl2, Plekha4, Dab2, Mllt3
